TTF1 (transcription termination factor 1)
Homo sapiens, ChEA3 tissue library, pancreas

Content: genes co-expressed with the factor in samples of this tissue

Co-expressed genes (300):
ERICH1, FRG1HP, CWC25, MPHOSPH8, NOL8, NEMF, ANKRD26, RP9P, ESF1, GPATCH4, FAM133B, BDP1, CTD-2179L22.1, OFD1, DYNC2I1, CEP135, UPF3B, LARP7, SPINK9, CCDC191, CCDC174, TGS1, LRRFIP1P1, ZNF567, SLC38A6,
ARID4A, DDX50P1, PIBF1, CASP8AP2, PHF14, HMGXB4, NSRP1, SDCCAG8, GCC2, NSRP1P1, TRMT10B, PERM1, RP11-631M6.2, AC009120.3, SLTM, MIS18BP1, CIRSR, FAM161A, RBM41, RPL5P4, AC073052.1, EIF2S2P2, RPS3AP26, EFCAB3, AC138645.2,
NBPF19, PHB1P19, ANKRD36B, HMGB1P5, SCAPER, HSP90AB4P, HMGB1P24, THEM4, CEP290, PTMAP1, CDK11A, CENPC, STK3, C9orf85, ANKRD36, DUSP28, MITD1, ZC3H8, CRYZL1, PCGF1, ARID4B, NOSTRIN, NCAPGP1, IFT54, BOD1L1,
CWF19L2, RP11-536C10.3, FSAF1, RP11-229P13.2, ZC3H13, FAHD2CP, CDCA4P4, DDX10P1, PA2G4P4, NME7, HMGN1P15, RP11-83A24.1, FBXO22, PDCL3P6, WFDC11, RP11-616K22.1, CCDC146, CCDC159, RP11-102M11.1, RUFY2, UPF3A, FRG1BP, UGT2A1, CD163, EMC3-AS1,
CLNK, PGM5P2, RBMX2, UPF3AP3, RPL7L1P12, AC009961.5, TCHP, KIF16B, ZNF16, PUM3, SIRT5, HMGB1P3, RPSAP36, POLR3DP1, ZRSR2, LUC7L3, AC006042.8, RSBN1L, CIBAR2, CTD-2583A14.11, RPS6P20, RP1-308E4.1, CWC27, CTD-2301A4.3, PSMG4,
CCDC150P1, RP11-731D1.3, SRPK2, NKAP, WDR83, CCDC82, PRPF38B, CCDC90B, CAPN12, PACRGL, RP11-401L13.4, NBPF14, ANKDD1A, SP140L, MRPS25, ABC13-47488600E17.1, CASP8, RPL23AP32, AC092933.4, SP100, RSF1, RP11-1396O13.2, PPIL3, TRIM22, ANKRD18A,
ATRX, GOLGB1, ZNF283, BP-2189O9.2, THUMPD2, RPL12P24, PSMC1P2, RP9, MAB21L3, RSRC1, HMGB1P21, SWSAP1, RPL32P3, CHD1, RPGR, RP11-32P22.1, PAXX, RP5-1041C10.3, RAB4B, NSUN5P2, GEMIN6, MTIF3, RP11-749H20.3, PPIG, USE1,
EIF4EBP3, PHKG2, ROCK1, THAP12P7, C3orf62, FCRL5, NTAN1P2, EIF2S2P3, TIPE3, PNISR, NBPF20, TAF3, ZNF766, RP11-570L14.1, GOLGA6L5P, SMARCE1P5, IGHEP2, NBR2, BIN3, TSGA10, SNX29P2, RP5-1056L3.3, PRKRIP1, ATP6V1G1P4, MNAT1,
RAD50, SNRNP35, RPL7P14, RNPC3, FAM204BP, ZCCHC9, HSCB, ERCC5, SLFN12L, OR7E128P, CEP295, PDCD7, SCNM1, ZMYM5, C8orf44, TMEM52B, CCDC66, COQ4, CEP162, QTRT1, ESCO1, KRT18P5, CNTRL, RPL12P16, ZNF518A,
AAMDC, RBM22P2, ZFP91-CNTF, HMGB1P19, C1orf35, RP11-1029F8.1, RPS4XP5, MGC2752, RPL7P18, AC159540.14, RP3-391O22.3, PHF20L1, TRAPPC2, MTCO3P12, CFAP44, TPR, CTD-2262B20.1, RP11-526A4.1, DNAJC15, RPL21P32, TPRXL, ZRSR2P1, SFSWAP, CYP20A1, CTD-2521M24.4,
BCLAF3, IDH3G, RP3-405J10.2, RP11-161H23.10, PSMC1P9, NEK3, ABHD1, RP6-166C19.14, ANKRD12, LYRM4, LIPT1, STAG3L2, PRP4K, RP11-231C14.4, NRDE2, NUTF2P6, RPS15AP10, CCDC112, RP11-162G10.1, RPS12P5, CDK11B, IL40, FLAD1, PSMG3, RP11-84O12.3,
P2RY11, HMGN1P28, ZNF7, TAS2R4, ZFC3H1, LRMDA, LLPH, THOC2, FTLP14, RIF1, MINDY2, RP11-758N13.3, GFUS, COX19, KNOP1, PTGES3L, AP000347.4, GPR82, CCDC18, SLC4A1AP, CEP63, TRIP11, FLT3LG, IFT74, CTB-1144G6.5
